Organism: Homo sapiens
Source: Enrichr library ARCHS4 IDG Coexp
Set type: genes whose expression correlates most with the named gene across public RNA-seq samples
Resource: http://amp.pharm.mssm.edu/archs4

Genes (299):
AADAT, ABTB1, AC005336.4, AC018755.18, AC136352.2, AC138035.3, ADAM8, ADGRE2, ADGRE3, ADGRE5, ADGRG3, AGO4, AGTPBP1, ALOX5, ALPL, AMPD2, AMZ1, ANKRD13D, AP5B1, APOBEC3A, AQP9, ARAP3, ARFGEF3, ARHGAP27, ARHGAP9,
ARL6IP1P2, ARRB2, ARX, ASTN1, ATG16L2, ATP8A2, B3GAT1, B3GNT8, BCL6, BEX1, BEX2, BEX4, BEX5, BHLHE22, BST1, BTBD3, C10orf105, C19orf38, C3orf86P, C5AR1, CACNG7, CADM2, CADPS, CCDC88B, CCR3,
CD300LB, CDKN2D, CEACAM3, CEACAM4, CEACAMP3, CELF2, CELF6, CEP57L1, CFP, CHST15, CLEC12A, CLEC12B, CLEC4D, CLEC4E, CLEC7A, CNTN1, CPE, CPPED1, CR1, CSF2RB, CSF3R, CSRNP3, CTD-3088G3.8, CXCR1, CXCR2,
CYP4F3, CYTH4, DEF8, DENND3, DENND5A, DNAJC12, DOK3, DPEP2, DPYSL2, DYSF, EEF1DP4, EFHD2, EIF4E3, EVI2B, FAM157A, FAXC, FCGR1A, FCGR3A, FCGR3B, FFAR2, FGD3, FGR, FKBP8, FLOT2, FMNL1,
FPR1, FPR2, FRAT1, FRAT2, FRRS1L, FUT9, GABRB3, GCA, GLT1D1, GMIP, GPSM3, GRM7, GTF2IP1, H3-3A, HCG27, HCK, HK3, HLA-C, HMGN2P28, HNRNPA3P5, HRH2, ICAM3, IFITM2, IL17RA, IL1R2,
ITGAX, ITM2B, ITPK1, JAML, KIF21B, KIF3C, KLHDC1, KLHL2, LARP4P, LILRA1, LILRA2, LILRA5, LILRA6, LILRB3, LLNLF-173C4.2, LMTK1, LPAR2, LRRC25, LRRC4, LRRC70, LRRK2, LYL1, MAGI2, MAP1B, MAPT,
MAST3, MBOAT7, MEFV, MEGF9, MMP25, MNDA, MSL1, MSRB1, MTMR7, MXD1, MYO1F, MYT1L, NADK, NBEA, NBEAL2, NCAM1, NCF1, NCF1B, NCF1C, NCF2, NCF4, NECAB2, NFAM1, NHSL2, NKIRAS1,
NLRC4, NLRP12, NSG2, NTNG2, NWD2, OLFM1, OPRL1, OR52K3P, OSCAR, OXER1, P2RY13, PADI4, PCSK2, PEX5L, PGLYRP1, PGM2L1, PHOSPHO1, PLBD1, PLCB2, PLPPR2, PLXNC1, PNMA6A, POU5F1P3, PPFIA2, PRAM1,
PREX1, PROK2, PSTPIP1, PTAFR, R3HDM4, RAC1P4, RAP1GAP2, RASGRP4, RASSF2, RBM43P1, REEP1, RGS19, RGS2, RIPOR2, RNF149, RNF180, ROBO2, RP1-229K20.5, RP11-1264N5.1, RP11-206L10.2, RP11-259P15.3, RP11-320A16.1, RP11-34P13.15, RP11-34P13.16, RP11-385J1.3,
RP11-510I21.1, RP11-561B11.2, RP11-603B24.2, RP11-700P18.2, RP4-669L17.8, RPS15AP5, RUNDC3A, S100A12, S100A8, S100A9, S1PR4, SAP25, SCG3, SCG5, SCN2A, SCN3A, SECTM1, SELL, SEMA4D, SGCZ, SIGLEC10, SIGLEC14, SIGLEC5, SIGLEC9, SIRPB1,
SIRPB2, SLC11A1, SLC12A9, SLC45A4, SMAP2, SNAP91, SNN, SNURF, SORL1, SPI1, SRCIN1, SSH2, SYT4, TAFA1, TAFA2, THAP5P1, THEMIS2, TLR1, TLR2, TLR4, TLR6, TLR8, TMEM154, TMEM170B, TMEM71,
TMOD2, TMX2P1, TMX4, TNFRSF10C, TREM1, TREML3P, TRIM2, TRPC5, UBE2QL1, UBXN2B, VASP, VNN2, VSIR, WAS, WASF3, WRNIP1, XKR8, XPO6, YPEL3, ZDHHC18, ZFHX4, ZNF362, ZNF467, ZNRF1

Set: GPR27 IDG GPCR ARCHS4 coexpression
